Organism: Homo sapiens
Source: miEAA, NPInter mature

microRNAs (1):
hsa-miR-106a-3p

microRNA set: LINC00514
